Organism: Homo sapiens
Source: Harmonizome
SNP-phenotype associations curated by ClinVar users from various sources

## Deficiency of glycerol kinase
Genes: GK

## Digitorenocerebral syndrome
Genes: TBC1D24

## Deafness, congenital heart defects, and posterior embryotoxon
Genes: JAG1

## Yunis Varon syndrome
Genes: FIG4

## Congenital muscular hypertrophy-cerebral syndrome
Genes: SMC1A

## Glycogen storage disease IXc
Genes: PHKG2

## Capillary malformation without arteriovenous malformation
Genes: RASA1

## Resting heart rate
Genes: ADRB1

## Dilated cardiomyopathy 1DD
Genes: RBM20

## Aicardi-goutieres syndrome 7
Genes: IFIH1

## Immunodeficiency 29
Genes: IL12B

## X-linked agammaglobulinemia
Genes: BTK

## Posterior polar cataract type 2
Genes: CRYAB

## Neuropathy hereditary sensory and autonomic type 1
Genes: SPTLC1

## Nephrotic syndrome, type 10
Genes: EMP2

## Alstrom syndrome
An autosomal recessive disease that is characterized by multiorgan dysfunction. The key features are childhood obesity, blindness due to congenital retinal dystrophy, and sensorineural hearing loss with autosomal recessive inheritance and has_material_basis_in mutations in the ALMS1 gene. (Human Disease Ontology, DOID_0050473)
Genes: ALMS1

## Familial hypertrophic cardiomyopathy 6
Genes: PRKAG2

## Spastic paraplegia 48, autosomal recessive
Genes: AP5Z1

## Familial hypertrophic cardiomyopathy 20
Genes: NEXN

## Chromosome 2q32-q33 deletion syndrome
Genes: SATB2

## Popliteal pterygium syndrome
NT MGI. (Human Disease Ontology, DOID_0060055)
Genes: IRF6

## Spastic paraplegia 56, autosomal recessive
Genes: CYP2U1

## Deficiency of butyryl-CoA dehydrogenase
Genes: ACADS

## NEUROPATHY, HEREDITARY SENSORY, TYPE ID
Genes: ATL1

## Mental retardation, autosomal dominant 24
Genes: DEAF1

## Congenital muscular dystrophy-dystroglycanopathy with brain and eye anomalies, type A7
Genes: CRPPA

## Chudley-McCullough syndrome
Genes: GPSM2

## Hypocalcemia, autosomal dominant 1, with bartter syndrome
Genes: CASR

## Deafness, autosomal dominant 22
Genes: MYO6

## Hypocalciuric hypercalcemia, familial, type 1
Genes: CASR


Collection: ClinVar Gene-Phenotype Associations
